Disease: congenital fibrosis of the extraocular muscles 1
Species: Rattus norvegicus
Database: Alliance of Genome Resources disease annotations
Description: A congenital fibrosis of the extraocular muscles that is characterized by bilateral blepharoptosis and ophthalmoplegia with the eyes fixed in an infraducted position about 20 to 30 degrees below the horizontal midline and that has material basis in heterozygous mutation in the KIF21A gene on chromosome 12q12.
Identifier: DOID:0081015
Synonyms: CFEOM1; congenital fibrosis of extraocular muscles 1; CONGENITAL FIBROSIS OF EXTRAOCULAR MUSCLES TYPE 1; FEOM1; KIF21A-RELATED CONDITION; KIF21A-RELATED DISORDERS
Parent terms: is a autosomal dominant disease; is a congenital fibrosis of the extraocular muscles; is a Hereditary Eye Diseases
Evidence codes: IEA electronic annotation

Associated genes (1):
- Kif21a (kinesin family member 21A): implicated via orthology, IEA based on KIF21A (Hsa)
